Organism: Danio rerio
Source: Gene Ontology annotations
Aspect: biological process
Evidence codes: IMP mutant phenotype

Genes annotated directly (3):
- her2 (hairy-related 2): acts upstream of or within, IMP PMID:25446033
- pard3ab (par-3 family cell polarity regulator alpha, b): acts upstream of or within, IMP PMID:20453852
- prkci (protein kinase C, iota): acts upstream of or within, IMP PMID:20453852

Further genes annotated to more specific terms (1):
- kcng4b (potassium voltage-gated channel modifier subfamily G member 4b)

GO term: neuroblast proliferation
The expansion of a neuroblast population by cell division. A neuroblast is any cell that will divide and give rise to a neuron.
Identifier: GO:0007405
Parent terms: is a neural precursor cell proliferation; part of generation of neurons
Child terms with annotated genes: neuroblast division (1)
